Organism: Homo sapiens
Source: Harmonizome dataset HMDB Metabolites of Enzymes
Set type: metabolite
Association: protein-metabolite associations by manual literature curation
Measurement: association by literature curation

Genes (34):
PNPLA3 DGAT2 P4HB CD36 CPT1B MOGAT2 MOGAT3 CETP LIPG MTTP LIPF APOA1 APOA5 LIPE CPT2 APOC3 MOGAT1 PNLIP PNPLA4 SLC27A1 APOB LIPA APOE CEL DGAT1
PNLIPRP1 MGLL CES1 PLB1 PNLIPRP2 CPT1A APOA4 LIPC LPL

Gene set: TG(18:2(9Z,12Z)/22:1(13Z)/18:2(9Z,12Z))
Link: http://www.hmdb.ca/metabolites/HMDB52591
